Organism: Homo sapiens
Source: ChEA3 tissue library, osteoblast
Content: genes co-expressed with the factor in samples of this tissue

Co-expressed genes (300):
HYPK, CSPG4P12, WHAMMP3, DNM1P46, NBPF9, ZNF70, WTIP, MIB2, CROCCP3, ACACB, ABCC9, LRRC25, ACSF3, C12orf76, CFLAR, SLC7A5P2, KANK2, UBAP1L, RILPL1, GPR37L1, CHD3, BBS5, RGMA, TRIM56, PROM2,
DAPK2, SLC38A9, GABPB2, VMAC, DNMT3A, HECW1, PATJ, RNF222, CHST12, AVIL, FTO, CICP27, POLR2J3, H2BC6, MITF, ZNF8, ABCC11, MLYCD, TERB1, SLC6A20, CTD-2192J16.20, UGT2B15, PKD1L2, HEMK1, TBPL2,
ARID3A, LRRD1, AC008132.13, CCDC40, DPH1, AGBL4, TRIM73, XPC, CROCCP2, ZNF546, WHAMMP2, ZKSCAN3, SLC19A4P, SULT1C4, EXD3, FAM186A, TBC1D3I, STK11, APBA3, ZNF37BP, ZNF766, SLC22A20P, ZNF793, DACT3, PLA2G10,
ZBTB25, GTF2IRD2, RP11-296A18.5, CYP2W1, MDM4, TMEM120B, GUSBP2, ZNF445, STAT3, WDR13, ABCA9, ARHGEF25, TCEA3, TSSC2, METTL21A, TMEM239, CBFA2T2, HTRA4, TNRC18, SERPINB9, C2orf81, MAP3K12, SLA2, PEX11A, ONECUT3,
NMNAT1, WNT9B, SPEF2, MYH7B, DHRS3, ORM2, RP11-795A2.2, NOL9, BEST1, NBPF3, UNGP1, SLC25A34, SLC27A1, RPL29P25, SLC44A3-AS1, SMARCC2, CLK3, WDR73, CYB5R5, RP11-192H23.4, KRT82, SALL4, KIZ, OBSCN, DOC2A,
SULT1C2, FAXDC2, IRGQ, GRM6, UPK3B, OBSL1, PLEKHH3, HSD17B2, SDHAP1, DNASE1, ING5, RP5-875O13.6, TRIM38, CSF3R, GSTM3P2, BBC3, ZNF444, RP11-823P9.3, PSPN, ALDH6A1, ZNF233, HELB, KLHL22, RP11-15E1.6, ODAD1,
PRKG2, WHAMM, RP11-124D2.7, ACTR3C, SNX22, ADCY4, PCDHA4, MMP27, CPT2, AGO3, RP11-757G14.3, CPT1C, ZNF99, EHMT1, TMEM236, F2RL3, RNASE10, DNM1P51, FRG1HP, ZBTB3, PLEKHM1P1, C1RL, FCSK, SULT2A1, ATXN2,
FAM227A, RASGRP4, B3GNT9, STEAP2, PHF21A, KIAA1614, PTPRS, IER5L, CCL22, POU5F1B, SLC22A17, TMT1A, CXorf49, CXorf49B, ZNF587, TLCD2, COL27A1, LRCH3, VENTX, HCAR1, GTF2IP12, FBXO44, RILPL2, STAG3L3, FYB2,
NADSYN1, ZNF554, GOLGA8R, SCARF1, CTD-2110K23.1, OR7D2, ZNF500, RETREG3, SBNO2, SZT2, DFFB, OLAH, OR7E94P, SIX5, PFN3, NAIP, ESCO1, SLC19A3, OR4D8P, SLC25A5P9, KIF6, EEF1A1P25, NFATC4, NINL, TCF4,
RP11-124L9.2, CCDC125, RP11-346C16.6, ATP9B, MPV17L, SAFB2, ACBD4, UNC13D, SPIDR, AC005154.7, PROM1, PRRT3, S1PR2, ZNF7, MGAT4C, CRIPTO, ZNF814, MAPKBP1, ASB18, CTCFL, CRTAP, GSDMB, ACTG1P9, RNF115, SSPOP,
HEXD, ACOXL, RP11-1023L17.2, MRPS17P1, MKNK2, ITGB8, AKT2, DLEC1, EPHX2, MTARC1, ARID1B, RP11-74M13.4, ADH4, MYLKP1, RPS5P3, SFT2D2, CCDC142, ZSCAN22, NLRP8, PLA2G6, PHYKPL, PIK3R1, CCDC198, IL10RB, PEX26,
CUL9, PLIN5, TMEM213, JAK3, HLA-DQA1, NYNRIN, HMGB1P8, AKAP8L, RP11-452D2.2, RNASET2, CROCC, CNGB1, RPAP2, MYO15A, TNFSF14, ACSM2A, LRRC74B, RP11-455G16.1, RP11-302F12.2, RP3-449O17.1, ATXN3, TRMT9B, STRA6, EHMT2, AC008072.1

Transcription factor: ZNF785 (zinc finger protein 785)
